Phenotype: chromosome/plasmid maintenance: decreased (part 3 of 7)
Species: Saccharomyces cerevisiae S288C
Database: Saccharomyces Genome Database phenotype annotations
Description: The stable maintenance of chromosomes or plasmids.
Child terms with annotated genes: chromosome/plasmid maintenance: decreased (doxycycline) (110); chromosome/plasmid maintenance: decreased (methyl methanesulfonate) (28); chromosome/plasmid maintenance: decreased (nocodazole) (3); chromosome/plasmid maintenance: decreased (benomyl) (3); chromosome/plasmid maintenance: decreased (radicicol) (1)

Genes whose perturbation gives this phenotype, continued:
- UBP1: overexpression, systematic mutation set, a-like faker (ALF) assay, dosage chromosome instability (dCIN) involving chromosome loss, rearrangement and/or gene conversion PMID:27551064; overexpression, systematic mutation set, chromosome transmission fidelity (CTF) assay, dosage chromosome instability (dCIN) involving chromosome loss PMID:27551064
- DCN1: overexpression, systematic mutation set, a-like faker (ALF) assay, dosage chromosome instability (dCIN) involving chromosome loss, rearrangement and/or gene conversion PMID:27551064
- UIP4: null, heterozygous diploid, systematic mutation set, diploid bimater (BiM) assay, haploinsufficiency results in chromosome instability (CIN); scored >= 2 standard deviations above th PMID:23825022
- YPR196W: overexpression, systematic mutation set, a-like faker (ALF) assay, dosage chromosome instability (dCIN) involving chromosome loss, rearrangement and/or gene conversion PMID:27551064; overexpression, systematic mutation set, chromosome transmission fidelity (CTF) assay, dosage chromosome instability (dCIN) involving chromosome loss PMID:27551064
- SPH1: overexpression, heterozygous diploid, systematic mutation set, mean frequency of loss of heterozygosity (LOH) at the CAN1 locus increased at least 2-fold; frequent PMID:30244280
- YFL012W: null, heterozygous diploid, systematic mutation set, diploid bimater (BiM) assay, haploinsufficiency results in chromosome instability (CIN); scored >= 2 standard deviations above th PMID:23825022; null, heterozygous diploid, systematic mutation set, >1.5 fold increase in mini-chromosome loss relative to wt, using a single-cell quantitative chromoso PMID:25823586
- CAK1: null, heterozygous diploid, systematic mutation set, diploid bimater (BiM) assay, haploinsufficiency results in chromosome instability (CIN); scored >= 2 standard deviations above th PMID:23825022
- DDC1 (Ddc1p): null, heterozygous diploid, systematic mutation set, diploid bimater (BiM) assay, haploinsufficiency results in chromosome instability (CIN); scored >= 2 standard deviations above th PMID:23825022; null, classical genetics, 2-fold increase in chromosome instability (CIN) relative to wt using a single-cell quantitative chro PMID:36350688
- RLM1: overexpression, systematic mutation set, chromosome transmission fidelity (CTF) assay, dosage chromosome instability (dCIN) involving chromosome loss PMID:27551064
- RNA15 (Rna15p): overexpression, systematic mutation set, a-like faker (ALF) assay, dosage chromosome instability (dCIN) involving chromosome loss, rearrangement and/or gene conversion PMID:27551064
- NMD3 (ribosome-binding protein NMD3): null, heterozygous diploid, systematic mutation set, diploid bimater (BiM) assay, haploinsufficiency results in chromosome instability (CIN); scored >= 2 standard deviations above th PMID:23825022
- YDR169C-A: null, heterozygous diploid, systematic mutation set, >1.5 fold increase in mini-chromosome loss relative to wt, using a single-cell quantitative chromoso PMID:25823586
- NUP145: overexpression, systematic mutation set, a-like faker (ALF) assay, dosage chromosome instability (dCIN) involving chromosome loss, rearrangement and/or gene conversion PMID:27551064; overexpression, systematic mutation set, chromosome transmission fidelity (CTF) assay, dosage chromosome instability (dCIN) involving chromosome loss PMID:27551064
- UFD2: null, heterozygous diploid, systematic mutation set, diploid bimater (BiM) assay, haploinsufficiency results in chromosome instability (CIN); scored >= 2 standard deviations above th PMID:23825022
- RPL6A: overexpression, systematic mutation set, a-like faker (ALF) assay, dosage chromosome instability (dCIN) involving chromosome loss, rearrangement and/or gene conversion PMID:27551064
- APQ12: null, heterozygous diploid, systematic mutation set, >1.5 fold increase in mini-chromosome loss relative to wt, using a single-cell quantitative chromoso PMID:25823586
- SSA1: null, heterozygous diploid, systematic mutation set, diploid bimater (BiM) assay, haploinsufficiency results in chromosome instability (CIN); scored >= 2 standard deviations above th PMID:23825022
- YGR182C: null, heterozygous diploid, systematic mutation set, >1.5 fold increase in mini-chromosome loss relative to wt, using a single-cell quantitative chromoso PMID:25823586
- SSA3: null, heterozygous diploid, systematic mutation set, diploid bimater (BiM) assay, haploinsufficiency results in chromosome instability (CIN); scored >= 2 standard deviations above th PMID:23825022
- UTP14: overexpression, systematic mutation set, a-like faker (ALF) assay, dosage chromosome instability (dCIN) involving chromosome loss, rearrangement and/or gene conversion PMID:27551064
- TIM17: null, heterozygous diploid, systematic mutation set, diploid bimater (BiM) assay, haploinsufficiency results in chromosome instability (CIN); scored >= 2 standard deviations above th PMID:23825022
- SDS22: overexpression, systematic mutation set, a-like faker (ALF) assay, dosage chromosome instability (dCIN) involving chromosome loss, rearrangement and/or gene conversion PMID:27551064; overexpression, systematic mutation set, chromosome transmission fidelity (CTF) assay, dosage chromosome instability (dCIN) involving chromosome loss PMID:27551064
- HDA1: null, heterozygous diploid, systematic mutation set, diploid bimater (BiM) assay, haploinsufficiency results in chromosome instability (CIN); scored >= 2 standard deviations above th PMID:23825022
- PBS2: null, heterozygous diploid, systematic mutation set, diploid bimater (BiM) assay, haploinsufficiency results in chromosome instability (CIN); scored >= 2 standard deviations above th PMID:23825022
- SPC42: null, heterozygous diploid, haploinsufficiency results in an increased frequency of chromosome loss, indicative of chromosome in PMID:23825022; null, heterozygous diploid, systematic mutation set, diploid bimater (BiM) assay, haploinsufficiency results in chromosome instability (CIN); scored >= 2 standard deviations above th PMID:23825022
- CDC48: conditional, classical genetics, permissive temperature (25°C), retention of a centromere-containing plasmid decreased from 80% in wt to 25% in the mutant strain af PMID:35234920
- MIF2 (Mif2p): overexpression, systematic mutation set, a-like faker (ALF) assay, dosage chromosome instability (dCIN) involving chromosome loss, rearrangement and/or gene conversion PMID:27551064; overexpression, systematic mutation set, chromosome transmission fidelity (CTF) assay, dosage chromosome instability (dCIN) involving chromosome loss PMID:27551064
- GAL4: null, heterozygous diploid, systematic mutation set, diploid bimater (BiM) assay, haploinsufficiency results in chromosome instability (CIN); scored >= 2 standard deviations above th PMID:23825022; overexpression, systematic mutation set, chromosome transmission fidelity (CTF) assay, dosage chromosome instability (dCIN) involving chromosome loss PMID:27551064
- IGO2: overexpression, systematic mutation set, a-like faker (ALF) assay, dosage chromosome instability (dCIN) involving chromosome loss, rearrangement and/or gene conversion PMID:27551064; overexpression, systematic mutation set, chromosome transmission fidelity (CTF) assay, dosage chromosome instability (dCIN) involving chromosome loss PMID:27551064
- UGA1 (4-aminobutyrate transaminase): null, heterozygous diploid, systematic mutation set, diploid bimater (BiM) assay, haploinsufficiency results in chromosome instability (CIN); scored >= 2 standard deviations above th PMID:23825022; null, heterozygous diploid, systematic mutation set, >1.5 fold increase in mini-chromosome loss relative to wt, using a single-cell quantitative chromoso PMID:25823586
- RDH54: null, classical genetics, small, 3-fold increase in the rate of gross chromosomal rearrangement (GCR), indicative of genome in PMID:11429610; overexpression, systematic mutation set, a-like faker (ALF) assay, dosage chromosome instability (dCIN) involving chromosome loss, rearrangement and/or gene conversion PMID:27551064
- MNN4: null, heterozygous diploid, >2-fold increase in the rate of chromosome loss, indicative of chromosome instability (CIN) PMID:18245329; null, heterozygous diploid, systematic mutation set, diploid bimater (BiM) assay, haploinsufficiency results in chromosome instability (CIN); scored >= 2 standard deviations above th PMID:23825022; null, heterozygous diploid, systematic mutation set, >1.5 fold increase in mini-chromosome loss relative to wt, using a single-cell quantitative chromoso PMID:25823586
- COG3: null, heterozygous diploid, systematic mutation set, diploid bimater (BiM) assay, haploinsufficiency results in chromosome instability (CIN); scored >= 2 standard deviations above th PMID:23825022
- ECO1: conditional, classical genetics, permissive temperature (25°C), increased rate of loss of a nonessential chromosome fragment PMID:9990855
- TAF1: overexpression, classical genetics, >1.5 fold increase in mini-chromosome loss relative to wt, using a single-cell quantitative chromoso PMID:25823586
- LSM4: null, heterozygous diploid, systematic mutation set, diploid bimater (BiM) assay, haploinsufficiency results in chromosome instability (CIN); scored >= 2 standard deviations above th PMID:23825022
- YFL064C: overexpression, systematic mutation set, a-like faker (ALF) assay, dosage chromosome instability (dCIN) involving chromosome loss, rearrangement and/or gene conversion PMID:27551064
- UFO1: null, heterozygous diploid, systematic mutation set, diploid bimater (BiM) assay, haploinsufficiency results in chromosome instability (CIN); scored >= 2 standard deviations above th PMID:23825022
- YDR417C: null, heterozygous diploid, systematic mutation set, >1.5 fold increase in mini-chromosome loss relative to wt, using a single-cell quantitative chromoso PMID:25823586
- MAD2: overexpression, heterozygous diploid, systematic mutation set, mean frequency of loss of heterozygosity (LOH) at the CAN1 locus increased at least 2-fold; frequent PMID:30244280; null, classical genetics, 15-fold increase in chromosome instability (CIN) relative to wt using a single-cell quantitative chr PMID:36350688
- BNA6: null, heterozygous diploid, systematic mutation set, diploid bimater (BiM) assay, haploinsufficiency results in chromosome instability (CIN); scored >= 2 standard deviations above th PMID:23825022; null, heterozygous diploid, systematic mutation set, >1.5 fold increase in mini-chromosome loss relative to wt, using a single-cell quantitative chromoso PMID:25823586
- SDH3: null, heterozygous diploid, systematic mutation set, diploid bimater (BiM) assay, haploinsufficiency results in chromosome instability (CIN); scored >= 2 standard deviations above th PMID:23825022
- VOA1: null, heterozygous diploid, systematic mutation set, diploid bimater (BiM) assay, haploinsufficiency results in chromosome instability (CIN); scored >= 2 standard deviations above th PMID:23825022; null, heterozygous diploid, systematic mutation set, >1.5 fold increase in mini-chromosome loss relative to wt, using a single-cell quantitative chromoso PMID:25823586
- MF(ALPHA)1: null, heterozygous diploid, systematic mutation set, diploid bimater (BiM) assay, haploinsufficiency results in chromosome instability (CIN); scored >= 2 standard deviations above th PMID:23825022
- SWE1: null, heterozygous diploid, >2-fold increase in the rate of chromosome loss, indicative of chromosome instability (CIN) PMID:18245329; null, heterozygous diploid, systematic mutation set, >1.5 fold increase in mini-chromosome loss relative to wt, using a single-cell quantitative chromoso PMID:25823586
- HST3: overexpression, systematic mutation set, a-like faker (ALF) assay, dosage chromosome instability (dCIN) involving chromosome loss, rearrangement and/or gene conversion PMID:27551064; null, classical genetics, increase in chromosome instability (CIN) relative to wt using a single-cell quantitative chromosome  PMID:36350688
- GSH1 (glutamate--cysteine ligase): overexpression, heterozygous diploid, systematic mutation set, mean frequency of loss of heterozygosity (LOH) at the CAN1 locus increased at least 2-fold; frequent PMID:30244280
- SWD1: null, classical genetics, dis- played significantly elevated plasmid loss compared to their isogenic wild-type counterparts PMID:22851644
- RPH1: overexpression, systematic mutation set, a-like faker (ALF) assay, dosage chromosome instability (dCIN) involving chromosome loss, rearrangement and/or gene conversion PMID:27551064; overexpression, systematic mutation set, chromosome transmission fidelity (CTF) assay, dosage chromosome instability (dCIN) involving chromosome loss PMID:27551064
- PAP2: null, classical genetics, ten-fold higher rate of centromere plasmid loss than wild type cells PMID:8895658
- TOP1: overexpression, systematic mutation set, a-like faker (ALF) assay, dosage chromosome instability (dCIN) involving chromosome loss, rearrangement and/or gene conversion PMID:27551064; null, classical genetics, increased rDNA instability; assayed based on elevated loss of a URA3 marker integrated into the rDNA PMID:40273104
- HSF1: null, heterozygous diploid, systematic mutation set, diploid bimater (BiM) assay, haploinsufficiency results in chromosome instability (CIN); scored >= 2 standard deviations above th PMID:23825022
- RTT107: overexpression, systematic mutation set, a-like faker (ALF) assay, dosage chromosome instability (dCIN) involving chromosome loss, rearrangement and/or gene conversion PMID:27551064; overexpression, systematic mutation set, chromosome transmission fidelity (CTF) assay, dosage chromosome instability (dCIN) involving chromosome loss PMID:27551064
- SLM1: overexpression, systematic mutation set, a-like faker (ALF) assay, dosage chromosome instability (dCIN) involving chromosome loss, rearrangement and/or gene conversion PMID:27551064; overexpression, systematic mutation set, chromosome transmission fidelity (CTF) assay, dosage chromosome instability (dCIN) involving chromosome loss PMID:27551064; overexpression, heterozygous diploid, systematic mutation set, mean frequency of loss of heterozygosity (LOH) at the CAN1 locus increased at least 2-fold; frequent PMID:30244280
- BUL1: null, heterozygous diploid, systematic mutation set, diploid bimater (BiM) assay, haploinsufficiency results in chromosome instability (CIN); scored >= 2 standard deviations above th PMID:23825022
- RNQ1: overexpression, systematic mutation set, a-like faker (ALF) assay, dosage chromosome instability (dCIN) involving chromosome loss, rearrangement and/or gene conversion PMID:27551064; overexpression, systematic mutation set, chromosome transmission fidelity (CTF) assay, dosage chromosome instability (dCIN) involving chromosome loss PMID:27551064
- STU1: repressible, classical genetics, increased missegregation rate of both 2 uM-derived and CEN-reporter plasmids PMID:28004422
- RPL34B: null, heterozygous diploid, systematic mutation set, diploid bimater (BiM) assay, haploinsufficiency results in chromosome instability (CIN); scored >= 2 standard deviations above th PMID:23825022; null, heterozygous diploid, systematic mutation set, >1.5 fold increase in mini-chromosome loss relative to wt, using a single-cell quantitative chromoso PMID:25823586
- KIN3: null, heterozygous diploid, systematic mutation set, diploid bimater (BiM) assay, haploinsufficiency results in chromosome instability (CIN); scored >= 2 standard deviations above th PMID:23825022; overexpression, systematic mutation set, a-like faker (ALF) assay, dosage chromosome instability (dCIN) involving chromosome loss, rearrangement and/or gene conversion PMID:27551064; overexpression, systematic mutation set, chromosome transmission fidelity (CTF) assay, dosage chromosome instability (dCIN) involving chromosome loss PMID:27551064
- SET1 (histone methyltransferase SET1): null, classical genetics, significantly higher plasmid loss rates per cell division PMID:22851644
- VHS3: null, heterozygous diploid, systematic mutation set, diploid bimater (BiM) assay, haploinsufficiency results in chromosome instability (CIN); scored >= 2 standard deviations above th PMID:23825022; null, heterozygous diploid, systematic mutation set, >1.5 fold increase in mini-chromosome loss relative to wt, using a single-cell quantitative chromoso PMID:25823586
- PRM7: overexpression, systematic mutation set, a-like faker (ALF) assay, dosage chromosome instability (dCIN) involving chromosome loss, rearrangement and/or gene conversion PMID:27551064
- DMA1: overexpression, systematic mutation set, a-like faker (ALF) assay, dosage chromosome instability (dCIN) involving chromosome loss, rearrangement and/or gene conversion PMID:27551064; overexpression, systematic mutation set, chromosome transmission fidelity (CTF) assay, dosage chromosome instability (dCIN) involving chromosome loss PMID:27551064
- IMP2: overexpression, classical genetics, >1.5 fold increase in mini-chromosome loss relative to wt, using a single-cell quantitative chromoso PMID:25823586
- JJJ3: overexpression, systematic mutation set, a-like faker (ALF) assay, dosage chromosome instability (dCIN) involving chromosome loss, rearrangement and/or gene conversion PMID:27551064
- HBT1: null, heterozygous diploid, systematic mutation set, diploid bimater (BiM) assay, haploinsufficiency results in chromosome instability (CIN); scored >= 2 standard deviations above th PMID:23825022; null, heterozygous diploid, systematic mutation set, >1.5 fold increase in mini-chromosome loss relative to wt, using a single-cell quantitative chromoso PMID:25823586
- DUN1: null, classical genetics, 208-fold increase in the rate of gross chromosomal rearrangement (GCR), indicative of genome instabi PMID:11429610; null, heterozygous diploid, >2-fold increase in the rate of chromosome loss, indicative of chromosome instability (CIN) PMID:18245329; null, heterozygous diploid, systematic mutation set, >1.5 fold increase in mini-chromosome loss relative to wt, using a single-cell quantitative chromoso PMID:25823586
- MOT3: null, heterozygous diploid, systematic mutation set, diploid bimater (BiM) assay, haploinsufficiency results in chromosome instability (CIN); scored >= 2 standard deviations above th PMID:23825022; null, heterozygous diploid, systematic mutation set, >1.5 fold increase in mini-chromosome loss relative to wt, using a single-cell quantitative chromoso PMID:25823586
- YMR317W: null, heterozygous diploid, systematic mutation set, diploid bimater (BiM) assay, haploinsufficiency results in chromosome instability (CIN); scored >= 2 standard deviations above th PMID:23825022; null, heterozygous diploid, systematic mutation set, >1.5 fold increase in mini-chromosome loss relative to wt, using a single-cell quantitative chromoso PMID:25823586
- KEL2: null, heterozygous diploid, systematic mutation set, diploid bimater (BiM) assay, haploinsufficiency results in chromosome instability (CIN); scored >= 2 standard deviations above th PMID:23825022; null, heterozygous diploid, systematic mutation set, >1.5 fold increase in mini-chromosome loss relative to wt, using a single-cell quantitative chromoso PMID:25823586
- GLC7: null, heterozygous diploid, systematic mutation set, diploid bimater (BiM) assay, haploinsufficiency results in chromosome instability (CIN); scored >= 2 standard deviations above th PMID:23825022; overexpression, classical genetics, >1.5 fold increase in mini-chromosome loss relative to wt, using a single-cell quantitative chromoso PMID:25823586; null, heterozygous diploid, increase in mini-chromosome loss relative to wt, using a single-cell quantitative chromosome transmi PMID:25823586; 2 more
- FKH1 (forkhead family transcription factor FKH1): null, heterozygous diploid, systematic mutation set, diploid bimater (BiM) assay, haploinsufficiency results in chromosome instability (CIN); scored >= 2 standard deviations above th PMID:23825022
- LYS20: null, heterozygous diploid, systematic mutation set, diploid bimater (BiM) assay, haploinsufficiency results in chromosome instability (CIN); scored >= 2 standard deviations above th PMID:23825022
- IWR1: overexpression, systematic mutation set, a-like faker (ALF) assay, dosage chromosome instability (dCIN) involving chromosome loss, rearrangement and/or gene conversion PMID:27551064
- SRB2: overexpression, systematic mutation set, a-like faker (ALF) assay, dosage chromosome instability (dCIN) involving chromosome loss, rearrangement and/or gene conversion PMID:27551064; overexpression, systematic mutation set, chromosome transmission fidelity (CTF) assay, dosage chromosome instability (dCIN) involving chromosome loss PMID:27551064
- PDS5: overexpression, classical genetics, >1.5 fold increase in mini-chromosome loss relative to wt, using a single-cell quantitative chromoso PMID:25823586; null, heterozygous diploid, increase in mini-chromosome loss relative to wt, using a single-cell quantitative chromosome transmi PMID:25823586
- BEM4: null, heterozygous diploid, systematic mutation set, diploid bimater (BiM) assay, haploinsufficiency results in chromosome instability (CIN); scored >= 2 standard deviations above th PMID:23825022
- YPL025C: null, heterozygous diploid, systematic mutation set, >1.5 fold increase in mini-chromosome loss relative to wt, using a single-cell quantitative chromoso PMID:25823586
- AME1 (Ame1p): null, heterozygous diploid, 1.9-fold increase in the rate of chromosome loss, indicative of chromosome instability (CIN) PMID:18245329
- RPL19B: null, heterozygous diploid, systematic mutation set, diploid bimater (BiM) assay, haploinsufficiency results in chromosome instability (CIN); scored >= 2 standard deviations above th PMID:23825022; overexpression, systematic mutation set, a-like faker (ALF) assay, dosage chromosome instability (dCIN) involving chromosome loss, rearrangement and/or gene conversion PMID:27551064; overexpression, systematic mutation set, chromosome transmission fidelity (CTF) assay, dosage chromosome instability (dCIN) involving chromosome loss PMID:27551064
- RAD27: null, classical genetics, 1257-fold increase in the rate of gross chromosomal rearrangement (GCR), indicative of genome instab PMID:11429610; overexpression, systematic mutation set, a-like faker (ALF) assay, dosage chromosome instability (dCIN) involving chromosome loss, rearrangement and/or gene conversion PMID:27551064; overexpression, systematic mutation set, chromosome transmission fidelity (CTF) assay, dosage chromosome instability (dCIN) involving chromosome loss PMID:27551064
- SHE1: overexpression, heterozygous diploid, systematic mutation set, mean frequency of loss of heterozygosity (LOH) at the CAN1 locus increased at least 2-fold; frequent PMID:30244280
- YDR053W: overexpression, systematic mutation set, chromosome transmission fidelity (CTF) assay, dosage chromosome instability (dCIN) involving chromosome loss PMID:27551064
- RPC11: null, heterozygous diploid, systematic mutation set, diploid bimater (BiM) assay, haploinsufficiency results in chromosome instability (CIN); scored >= 2 standard deviations above th PMID:23825022
- GTT3: null, heterozygous diploid, systematic mutation set, diploid bimater (BiM) assay, haploinsufficiency results in chromosome instability (CIN); scored >= 2 standard deviations above th PMID:23825022
- RTC6: null, heterozygous diploid, systematic mutation set, diploid bimater (BiM) assay, haploinsufficiency results in chromosome instability (CIN); scored >= 2 standard deviations above th PMID:23825022
- ATP16: null, heterozygous diploid, systematic mutation set, diploid bimater (BiM) assay, haploinsufficiency results in chromosome instability (CIN); scored >= 2 standard deviations above th PMID:23825022
- PRP8: null, heterozygous diploid, systematic mutation set, diploid bimater (BiM) assay, haploinsufficiency results in chromosome instability (CIN); scored >= 2 standard deviations above th PMID:23825022
- CLG1: null, heterozygous diploid, systematic mutation set, diploid bimater (BiM) assay, haploinsufficiency results in chromosome instability (CIN); scored >= 2 standard deviations above th PMID:23825022
- HXK1: null, heterozygous diploid, systematic mutation set, diploid bimater (BiM) assay, haploinsufficiency results in chromosome instability (CIN); scored >= 2 standard deviations above th PMID:23825022; null, heterozygous diploid, systematic mutation set, >1.5 fold increase in mini-chromosome loss relative to wt, using a single-cell quantitative chromoso PMID:25823586
- MDJ2: overexpression, classical genetics, >1.5 fold increase in mini-chromosome loss relative to wt, using a single-cell quantitative chromoso PMID:25823586
- YDR124W: overexpression, systematic mutation set, a-like faker (ALF) assay, dosage chromosome instability (dCIN) involving chromosome loss, rearrangement and/or gene conversion PMID:27551064; overexpression, systematic mutation set, chromosome transmission fidelity (CTF) assay, dosage chromosome instability (dCIN) involving chromosome loss PMID:27551064
- RPS25A: null, classical genetics, increase in chromosome instability (CIN) relative to wt using a single-cell quantitative chromosome  PMID:36350688
- NUP60: null, heterozygous diploid, systematic mutation set, diploid bimater (BiM) assay, haploinsufficiency results in chromosome instability (CIN); scored >= 2 standard deviations above th PMID:23825022; null, heterozygous diploid, systematic mutation set, >1.5 fold increase in mini-chromosome loss relative to wt, using a single-cell quantitative chromoso PMID:25823586
- POP4: null, heterozygous diploid, systematic mutation set, diploid bimater (BiM) assay, haploinsufficiency results in chromosome instability (CIN); scored >= 2 standard deviations above th PMID:23825022
- BUD23: overexpression, heterozygous diploid, systematic mutation set, mean frequency of loss of heterozygosity (LOH) at the CAN1 locus increased at least 2-fold; frequent PMID:30244280
- DNA2: overexpression, systematic mutation set, a-like faker (ALF) assay, dosage chromosome instability (dCIN) involving chromosome loss, rearrangement and/or gene conversion PMID:27551064
- CAR2: overexpression, systematic mutation set, a-like faker (ALF) assay, dosage chromosome instability (dCIN) involving chromosome loss, rearrangement and/or gene conversion PMID:27551064
- FKH2: overexpression, systematic mutation set, chromosome transmission fidelity (CTF) assay, dosage chromosome instability (dCIN) involving chromosome loss PMID:27551064
- MIN4: overexpression, systematic mutation set, a-like faker (ALF) assay, dosage chromosome instability (dCIN) involving chromosome loss, rearrangement and/or gene conversion PMID:27551064
- RAD5: overexpression, systematic mutation set, a-like faker (ALF) assay, dosage chromosome instability (dCIN) involving chromosome loss, rearrangement and/or gene conversion PMID:27551064; overexpression, systematic mutation set, chromosome transmission fidelity (CTF) assay, dosage chromosome instability (dCIN) involving chromosome loss PMID:27551064
- PRP24: null, heterozygous diploid, systematic mutation set, diploid bimater (BiM) assay, haploinsufficiency results in chromosome instability (CIN); scored >= 2 standard deviations above th PMID:23825022
- FMP42: null, heterozygous diploid, systematic mutation set, >1.5 fold increase in mini-chromosome loss relative to wt, using a single-cell quantitative chromoso PMID:25823586
- MCM7: null, heterozygous diploid, systematic mutation set, diploid bimater (BiM) assay, haploinsufficiency results in chromosome instability (CIN); scored >= 2 standard deviations above th PMID:23825022
- REB1: overexpression, systematic mutation set, a-like faker (ALF) assay, dosage chromosome instability (dCIN) involving chromosome loss, rearrangement and/or gene conversion PMID:27551064; overexpression, systematic mutation set, chromosome transmission fidelity (CTF) assay, dosage chromosome instability (dCIN) involving chromosome loss PMID:27551064
- SEC59: overexpression, classical genetics, >1.5 fold increase in mini-chromosome loss relative to wt, using a single-cell quantitative chromoso PMID:25823586
- ADY4: overexpression, systematic mutation set, a-like faker (ALF) assay, dosage chromosome instability (dCIN) involving chromosome loss, rearrangement and/or gene conversion PMID:27551064
- HOS4: overexpression, systematic mutation set, a-like faker (ALF) assay, dosage chromosome instability (dCIN) involving chromosome loss, rearrangement and/or gene conversion PMID:27551064
- MSC6: overexpression, heterozygous diploid, systematic mutation set, mean frequency of loss of heterozygosity (LOH) at the CAN1 locus increased at least 2-fold; frequent PMID:30244280
- BAR1: overexpression, systematic mutation set, a-like faker (ALF) assay, dosage chromosome instability (dCIN) involving chromosome loss, rearrangement and/or gene conversion PMID:27551064; overexpression, systematic mutation set, chromosome transmission fidelity (CTF) assay, dosage chromosome instability (dCIN) involving chromosome loss PMID:27551064
- TOM5: null, heterozygous diploid, systematic mutation set, diploid bimater (BiM) assay, haploinsufficiency results in chromosome instability (CIN); scored >= 2 standard deviations above th PMID:23825022
- CPR5: overexpression, systematic mutation set, a-like faker (ALF) assay, dosage chromosome instability (dCIN) involving chromosome loss, rearrangement and/or gene conversion PMID:27551064
- GOS1: null, heterozygous diploid, systematic mutation set, >1.5 fold increase in mini-chromosome loss relative to wt, using a single-cell quantitative chromoso PMID:25823586
- TRM1 (tRNA (guanine26-N2)-dimethyltransferase): overexpression, systematic mutation set, a-like faker (ALF) assay, dosage chromosome instability (dCIN) involving chromosome loss, rearrangement and/or gene conversion PMID:27551064
